# hsa-miR-2355-3p

Organism: Homo sapiens
Source: Harmonizome dataset TargetScan Predicted Conserved microRNA Targets
Set type: microRNA
Association: target gene-microRNA associations predicted using conserved miRNA seed sequences
Measurement: association by computational motif search

Genes (258):
SSBP3, SRSF10, LARP1, ZFP91, CACNA1A, RAB1B, INCENP, BAZ2B, LRRTM3, TYW1, IL6ST, TYW1B, ZSWIM4, ESRRG, OPRK1, DERL2, CHRFAM7A, FREM2, CAMK2B, AGPAT3, IRX1, EPHA7, FAM169A, FGD4, SCN8A,
LRRC2, ZFAND3, EHMT1, RPS6KB1, GLS, PHLDB2, ARID1A, KMT5A, CYBRD1, P2RX1, RNF111, CAP1, GABRB2, PLEKHG1, CMKLR1, TTC39C, SBNO1, ID4, PDE7A, TM9SF3, VXN, FBXO45, CTSV, TMED7, RABEP1,
PSEN1, ERMP1, YPEL2, CBX1, DCTD, NDFIP2, EP300, STAG2, OTUD7B, SACK1A, LOC100506422, CD300LG, SLC1A5, PKDCC, GPX5, PBX2, CELSR2, ADPGK, MEX3C, ARHGAP20, GTPBP10, B3GALT2, NR5A1, PKHD1, NTSR1,
ACP3, TMEM178A, ZNF274, GPR180, SLC7A1, HSPA9, FGF12, NPTX1, ZC3H12B, DCP2, PIF1, OPHN1, FRS2, TRAPPC10, SLC16A6, RPL23A, VCP, FJX1, CUX1, TMEM41B, RAB10, P2RX7, SYT1, PRTG, SFMBT2,
ARIH1, ZSWIM1, GAB2, RBM41, ATXN7L3B, STX6, SPTY2D1, KNG1, CTBP1, LRRFIP1, CHRNA7, TAB2, CD4, KCNA1, ERRFI1, FAM216B, AMOT, GDAP1L1, UHMK1, CRLF3, RIOX2, APLNR, LDOC1, IPO7, NUDT11,
SDHC, MPZL1, FNDC4, ZHX3, TMEM213, NR3C1, FRMD8, SMARCD1, GMEB1, PGM3, ZDHHC23, UBE2Q1, FURIN, RAB39B, OLA1, SIX3, ADGRL2, SLC71A2, CERS6, PSD3, GRIA4, GBA2, KDM7A, AFF4, SLC43A2,
NLN, CAMKK1, CILK1, PARVA, GPLD1, NDC1, ADO, NFX1, NOVA1, PI16, CSRNP3, ONECUT2, SULT4A1, KDM5A, NCOA1, MMS22L, ETFBKMT, PCYT1B, MAP4K4, MYLK2, XIAP, PAG1, IGF2BP1, PARD6B, CBFA2T3,
ETV1, MEX3A, ATP8B4, MLEC, ITGA11, SHROOM4, GRPEL2, NFAT5, SPTBN2, TMOD2, PPP1R14B, FOXP2, ENTPD1, NFATC1, TACC1, NSD2, PTAR1, SPTBN1, XPR1, GPD2, CTIF, CASK, EPOP, TSHZ2, GIGYF2,
TLK2, SLC24A2, LAPTM5, ASPNAT, MED13, NR5A2, CBX5, ERC2, BCL11A, DBT, PPM1E, NT5C2, C16orf82, SLC4A4, RUNX1T1, TET3, RIMKLA, TMEM215, BTG2, TRMT61A, PITPNM2, SHANK2, SPOPL, MAFG, BCL2L2,
STX1B, SEC24C, GATC, PAQR5, HEYL, SGSM1, RORA, LIN28B, RASAL2, SYNRG, SLC39A9, MAPT, FOXN3, CELSR1, CCND2, TLCD2, THSD7A, RAP2B, AREL1, CDON, CDC27, PLXNA2, C6orf89, RBMS2, LRATD1,
ANKRD44, NDST1, PLAGL2, CHST6, UNC5C, CLMN, EMP2, RAB3B

Link: http://www.targetscan.org/cgi-bin/targetscan/vert_70/targetscan.cgi?mirg=hsa-miR-2355-3p
